Jund (jun D proto-oncogene, AP-1 transcription factor subunit) (part 3 of 6)
Mus musculus, UniBind robust binding sites

Method: ChIP-seq peaks with a well-placed motif match, within 1000 bases of a transcription start site; from most of the collection's experiments

Genes with a site, most supported first, continued:
4732419C18Rik, Gm45866, Disc1, Msantd4, Mmp12, Tmem123, Gm17571, Mtmr2, Zfp558, Fbxl12, Ubl5, Acp5, Gm16164, Eepd1, Pate1, Or8g37, Gm48129, Mir100hg, Oaf, Mpzl2, Gm5617, Rbm7, Bco2, Il18, Ulk3,
Csk, 4930461G14Rik, Celf6, Tle3, Myo1e, Mindy2, Gm10642, Zfp280d, Filip1, 4930554C24Rik, Gm17944, Atr, 1700065D16Rik, Atp1b3, Zbtb38, Faim, Nudt16, Inka1, Prkar2a, Ccdc51, Tma7, ENSMUSG00000052724, Gm49427, Gm34425, Ctnnb1,
Higd1a, ENSMUSG00000111079, Suv39h1, Tbc1d25, Gm14493, Kdm6a, Cdk16, Zfp182, Slc25a5, Cul4b, Mospd1, Mmgt1, Slc6a8, Mir223hg, Rlim, Apool, Gprasp1, Armcx5, Phf8, Ddx3y, Sgk3, Rpl7, Ogfrl1, Fam168b, ENSMUSG00000089822,
Orc2, Gm15834, Casp8, Slc11a1, Cyp27a1, ENSMUSG00000093782, Sp110, Gm16094, Gm15372, Gm36970, Scly, Gpr35, D2hgdh, Pdcd1, 4930440C22Rik, St8sia4, Nifk, Gm28441, Gm38140, Ppfia4, Cyb5r1, Kdm5b, Ptpn7, Nav1, Gm4258,
Gm37423, Zbtb41, Rgs2, Niban1, Nmnat2, Dhx9, Gm29282, Gm36975, Gm37529, Nme7, Gm18407, Rcsd1, ENSMUSG00000103242, Uck2, ENSMUSG00000102909, Pbx1, Fcgr2b, B4galt3, ENSMUSG00000094668, Ly9, Pea15a, Dusp23, Ifi205, Gm38300, Sde2,
Tlr5, Mtarc1, Angel2, Gm37168, ENSMUSG00000097416, Sash1, Adgb, Fuca2, Gm37299, Gm48854, Gm4922, Gm48546, Mtfr2, E030030I06Rik, LOC139637970, Stx7, Gm15271, ENSMUSG00000088978, Tube1, Fam229b, Cd164, Scml4, Bend3, Cd24a, Qrsl1,
Rtn4ip1, Gm35154, Lilrb4a, Cep85l, Gm48053, Mcu, ENSMUSG00000071280, Chst3, Kifbp, ENSMUSG00000105203, Gm32255, Cabcoco1, Gm48023, Gstt2, Mif, Itgb2, ENSMUSG00000112433, Gm47015, Adamtsl5, Gm29093, Adat3, Scamp4, Zfp938, Cry1, Pwp1,
ENSMUSG00000092686, Actr6, Metap2, Nr2c1, ENSMUSG00000111981, Gm34921, Rlig1, Gm36283, Phlda1, ENSMUSG00000112706, Cct2, Yeats4, Gm48772, Gm47480, Gm47582, B4galnt1, Inhbe, Gm48815, Stat6, ENSMUSG00000040195, Inpp5j, Tcn2, Osm, Ppia, Gm22123,
Sec61g, ENSMUSG00000085091, Fbxo48, Lgalsl, Gm12037, Asb3, Erlec1, ENSMUSG00000085090, Ccng1, Slu7, ENSMUSG00000045877, Gm26542, Gm12205, Hint1, Faxdc2, Zfp692, Mrpl55, 2610507I01Rik, 4930412M03Rik, Atpaf2, Shmt1, Usp22, Akap10, Adprm, Sco1,
Gm21988, Cxcl16, Zmynd15, Mink1, Gm12316, Ncbp3, ENSMUSG00000024205, Fam222b, Spag5, Aldoc, Wsb1, ENSMUSG00000084969, ENSMUSG00000109297, AA465934, Wfdc17, Aatf, Bcas3os2, Vmp1, Ptrh2, Zfp652os, ENSMUSG00000085578, 4833417C18Rik, Sp6, Plxdc1, Arl5c,
Mien1, Gm12352, Msl1, Krtap1-5, Krt13, Hap1, Dnajc7, Nkiras2, Dhx58, Rpl27, Ubtf, Slc25a39, Grn, Ccdc43, Plcd3, Acbd4, Hexim1, Cdc27, Gm22000, Tanc2, Ftsj3, Psmc5, Abca8b, Mrpl38, Sphkos,
Prcd, Dnah17, Aatk, Tepsin, Ndufaf8, ENSMUSG00000093264, Slc16a3, Ogfod3, Hexd, Gm26520, Ubxn2a, Eipr1, Cbll1, ENSMUSG00000092931, Agmo, Mipol1, Prps1l3, Trappc6b, Vcpkmt, ENSMUSG00000112950, Hspa2, 4930426I24Rik, Rdh11, Gm47767, Zc2hc1c,
Tmed10, Gm47819, Irf2bpl, Ahsa1, ENSMUSG00000106561, Gm48873, Ccdc88c, Lyset, Moap1, Ddx24, Syne3, ENSMUSG00000097451, B830012L14Rik, Gm26912, Gm48632, Tnfaip2, Mark3, 2810029C07Rik, Klc1, Siva1, ENSMUSG00000093765, ENSMUSG00000101814, Tasor2, Akr1c18, Ggps1,
H3c10, H4c12, ENSMUSG00000104750, Tubb2a, Fam50b, 1700011B04Rik, ENSMUSG00000114329, Gm47711, ENSMUSG00000114800, Rreb1, ENSMUSG00000114525, Pak1ip1, A730081D07Rik, Tmem170b, Tes3-ps, Sema4d, Sfxn1, Hk3, Tifab, Idnk, Gm48295, Gm47603, Ercc6l2, Prxl2c, Zfp712,
ENSMUSG00000114516, Zfyve16, Mtx3, Iqgap2, Hmgcr, Ocln, Smim15, Gm15288, Gm15287, Ncf2-rs, Plpp1, Cep15, Gm49355, Plau, Vcl, Hesx1, Arhgef3, Tkt, Tspan14, Cgrrf1, ENSMUSG00000061510, Gch1, Mapk1ip1l, Ttc5, Rnase10,
Slc39a2, Hnrnpc, Rem2, Mir686, ENSMUSG00000040840, Homez, Ngdn, 2410022M11Rik, Ift88, Phf11d, Cab39l, Setdb2, Spryd7, Dleu2, Ints6, Nuggc, Dpysl2, Pcdh17, Diaph3, Spry2, Tmtc4, Oxct1, Wdr70, Zfr, Dap,
Marchf6, Cct5, Atpsckmt, Mtdh, Rnf19a, Pabpc1, Gm35019, Lrp12, Sqle, Gm36677, Gm37947, Tmem71, ENSMUSG00000093387, Dennd3, Tigd5, Puf60, C030006K11Rik, Ankrd54, Pdgfb, Gm24204, Tab1, Rbx1, Tef, Pnpla3, Mir6392,
Ppp6r2, Sco2, Zcrb1, Pphln1, Rnd1, Troap, Gm34284, Tmbim6, Tamalin, A330009N23Rik, Rarg, Gpr84, Gm20695, Mir484, Gm49517, Tmem191, Cdc45, Ufd1, B3gnt5, Abcf3, Gm15760, Alg3, Eef1akmt4, Eef1ece2, St6gal1,
Gm31814, Gm32312, Gm26569, Gm15743, Lmln, Fbxo40, Tigit, Cd200r1, Ift57, 1700022E09Rik, Nsun3, Nrip1, Mir155, Gabpa, Atp5pf, Cct8, B130034C11Rik, Mis18a, Gm49722, Get1, Acat3, Gm53023, Hagh, Fahd1, Gm50026,
Lmf1, Cmtr1, U2af1, Gm49999, Zfp799, Cyp4f41-ps, Zfp472, H2-K1, ENSMUSG00000083522, Pbx2, Gm20461, Fkbpl, Clic1, Abhd16a, Gnl1, Prr3, ENSMUSG00000092368, H2-T22, Gm6034, H2-T10, ENSMUSG00000092277, ENSMUSG00000092240, ENSMUSG00000092457, Cd2ap, 1700071M16Rik,
Cdc5l, B230354K17Rik, Vegfa, Polh, Xpo5, Dlk2, Tbcc, Taf8, Ccnd3, Frs3, Gm21981, Gm9191, Satb1, Vav1, Tmem232, Gm20703, Gm41611, Xdh, Nlrc4, Birc6, Cdc42ep3, Srsf7, Ttc39d, Thumpd2, Cox7a2l,
Gm30794, Gm50063, ENSMUSG00000117536, Iws1, Apc, Snhg4, Dnajc18, Diaph1, Pcdh1, Gm50397, ENSMUSG00000103616, Fem1c, Gm50365, Camk2a, Bvht, Adrb2, Gm9949, Spire1, Rab27b, Gm17943, Elac1, Gm30889, Ptgr3, ENSMUSG00000097233, Syt12,
Znrd2, Gm50387, ENSMUSG00000098974, ENSMUSG00000094281, Vps51, Plaat3, Stx5a, Tex54, Polr2g, Gm50139, Ms4a12, Ms4a4a, Ms4a4c, Ch25h, Gm26902, Gm50173, Marveld1, Pyroxd2, Bloc1s2, Armh3, 4930505N22Rik, Xpnpep1, Shoc2, Bbip1, Trub1,
Sfxn4, Optn, ENSMUSG00000080801, Mllt10, 4930426L09Rik, Pip4k2a, Enkur, Thnsl1, Gm13415, Bmyc, Mymk, Ralgds, Gm13393, Ntng2, 6530402F18Rik, Pkn3, BC005624, Usp20, Ptges2, Stom, Morn5, Ndufa8, Lhx2, Stam2, Acvr1,
Upp2, Marchf7, Hat1, Dusp19, Itgav, ENSMUSG00000091037, Ptpmt1, Madd, Nr1h3, Ext2, Accs, Iftap, Traf6, ENSMUSG00000085417, Cat, Fmn1, ENSMUSG00000085448, Aqr, Ccdc32, Rad51, Slc28a2, Anapc1, Ddrgk1, Spef1, Cdc25b,
Shld1, Crls1, Gm14104, Ankef1, Snord17, ENSMUSG00000092758, Napb, Cst3, Zfp1001, Bcl2l1, Tspyl3, ENSMUSG00000084897, 6430550D23Rik, Dlgap4, 4930405A21Rik, 5430405H02Rik, Ift52, Ywhab, Gm14302, Gm20458, Elmo2, Gm11461, ENSMUSG00000093063, Ddx27, Ptpn1,
Rae1, Ctsz, Rgs19, Pde7a, Dnajc5b, Gyg1, Tnfsf10, Mynn, ENSMUSG00000106584, Afg2a, Nudt6, Larp1b, Jade1, ENSMUSG00000103843, ENSMUSG00000104166, Gm38326, Ccnl1, Gm37305, Gm37256, Golim4, Tmem144, Dclk2, Prcc, Mrpl24, Syt11,
Gon4l, Clk2, 4632404H12Rik, Tnfaip8l2, Mrps21, H2ac21, ENSMUSG00000095701, ENSMUSG00000097041, Gphr, Gja5, Gdap2, Wdr3, Magi3, ENSMUSG00000105659, ENSMUSG00000000562, Gnat2, Eeig2, S1pr1, Rtca, ENSMUSG00000106455, Gm43765, Alpk1, Ap1ar, Gm43653, ENSMUSG00000106361,
Mcoln2, Ssx2ip, Prkacb, ENSMUSG00000106515, ENSMUSG00000083186, ENSMUSG00000085295, Rmdn1, ENSMUSG00000078772, Nfx1, Aqp7, Il11ra1, Fbxo10, Dcaf10, Ncbp1, Tstd2, Xpa, Erp44, Invs, ENSMUSG00000080850, Nipsnap3b, Trim32, Tlr4, Rraga, Gm12609, Fggy,
Tmem59, Tceanc2, Kif2c, ENSMUSG00000096280, Eri3, Ybx1, Zfp69, Gm23540, Akirin1, Rragc, Gm12905, Cdca8, Airim, Snip1, Trappc3, AU040320, Ncdn, Zmym6, Marcksl1, Rpa2, Ldlrap1, Maco1, Gm13006, C1qb, C1qa,
Pink1, ENSMUSG00000098364, Mul1, Pdpn, Ubiad1, Lzic, Nmnat1, H6pd, Tnfrsf9, Perm1, Krit1, Ankib1, Cdk14, Psmc2, Dnajc2, Kmt2e, Xrcc2, AI839979, Gm43809, ENSMUSG00000097271, Gm15650, Gm42551, Gm42983, Smim20, Pcdh7,
4932441J04Rik, Gm43837, ENSMUSG00000107050, Gm22929, Gm43795, Rest, Ythdc1, Ereg, Gm19610, Septin11, Gm43173, Hnrnpdl, 5430416N02Rik, ENSMUSG00000098711, ENSMUSG00000098793, Gm42690, Cds1, Thoc2l, ENSMUSG00000106438, Gm43592, Pcgf3, ENSMUSG00000072762, Tfip11, Alkbh2, Gm9936,
Slc8b1, Erp29, Sh2b3, Tmem120b, Mlxip, Rilpl2, Snrnp35, Atp6v0a2, Sfswap, ENSMUSG00000104873, Gtf2ird2, Hip1, Adap1, Card11, Zdhhc4, ENSMUSG00000089889, ENSMUSG00000106733, Gm42791, 5930430L01Rik, Pon2, Sdhaf3, Gm26774, Tmem106b, Gpr85, ENSMUSG00000085264,
Lsm8, ENSMUSG00000106874, Calu, Smkr-ps, Gm13857, Cald1, Agbl3, Fmc1, Klrg2, Trbv10, Tpk1, Eif2ak3, Rnf103, Tia1, ENSMUSG00000093162, Gm44292, Aak1, 2610306M01Rik, Chchd6, Vmn1r40, Trnt1, Creld1, Irak2, Gm43912, Clec4a1,
Clec4b1, C1s2, Lpcat3, Ptpn6, Gnb3, Tapbpl, Gm47861, Clec12a, Smim10l1, ENSMUSG00000108196, Arhgdib, ENSMUSG00000072677, Sox5os3, Myadm, Pira13, Kmt5c, Sbk3, Pnma8c, Gm16174, Zfp235, Zfp61, Gm20479, Zfp607b, Timm50, Ech1,
Spred3, Alkbh6, Nfkbid, Zbtb32, Dmkn, Cebpg, ENSMUSG00000108333, Nudt19, AI987944, Gm17102, Zfp141, Zfp715, Zfp719, Klk9, Dbp, Grwd1, ENSMUSG00000110020, Ldha, Uevld, Zdhhc13, Gm29296, Gm44752, ENSMUSG00000109021, Klhl25, Fes,
Stard5, Gm16638, Tlnrd1, 2610206C17Rik, Gm33882, Plekhb1, ENSMUSG00000109171, Or51r1, Taf10, Lyve1, Ctr9, Btbd10, Pik3c2a, ENSMUSG00000108461, ENSMUSG00000053358, Igsf6, Sh2b1, Dctpp1, Bckdk, Gm44850, Nsmce4a, Oat, Gm15718, Adgra1, Phrf1,
Ifitm10, Mrpl23, Tnfrsf22, Map2k7, Gm49320, Elavl1, Ccl25, Slc9d1, Dcun1d2, ENSMUSG00000107742, Gm45413, Mak16, Nek1, Gm32568, Gm20422, Babam1, Tom1, Gm45822, Rbmxl1, Noazfp, Gm18001, Adgrl1, Trmt1, Rnaseh2a, Prdx2,
Thsd8, Fbxw9, A230103J11Rik, Dnaja2, Phaf1, Fbxl8, E2f4, Pard6a, Acd, Tsnaxip1, Ranbp10, Gm45752, Slc7a6, Gm22193, Wwox, Gm20406, Aprt, Trappc2l, Galns, Acsf3, Gm39271, Gm16237, Dcun1d5, Dync2h1, Ccdc82,
Gm47321, Gm47319, Pde4a, Atg4d, Vps26b, Ncapd3, Gm27240, Siae, Spa17, ENSMUSG00000111167, Cenatac, Gm47205, Gm47596, Alg9, Layn, Pou2af1, ENSMUSG00000099213, Peak1, Ubl7, ENSMUSG00000088743, Gm27253, Pigb, Pigbos1, Mapk6, 4933433G15Rik,
Bcl2a1a, Tfdp2, Copb2, ENSMUSG00000051074, Stag1, Dusp7, Iqcf1, Gm23856, Usp4, Slc25a20, Nbeal2, ENSMUSG00000098127, Rpl14, Ano10, Gm35454, Zfp445, Tmem42, Gm9856, Gm49323, Sacm1l, Cxcr6, Ccr5, Ebp, Cybb, Mid1ip1,
Mir5617, Xiap, Utp14a, F9, Vma21, Gk, Ftx, Sh3bgrl, Cenpi, Armcx3, Prps1, Psmd10, ENSMUSG00000082423, Kdm5c, Gm8534, ENSMUSG00000077743, Siah1b, Pir, Tlr7, Lypla1, Gm37988, ENSMUSG00000097797, Mybl1, Gm15818, Ube2w,
Tmem14a, ENSMUSG00000102093, Prim2, 1700001G17Rik, Zfp451, Neurl3, Sema4c, ENSMUSG00000099576, Nab1, Aox4, Fzd7, ENSMUSG00000100437, Gm37931, ENSMUSG00000093155, Rnf25, Stk36, Dnpep, Gm38062, Usp40, Stk25, Gm28536, Ppip5k2, Serpinb12, Serpinb2, Dsel,
Rnu4atac, ENSMUSG00000107722, Mir6346, Ccdc93, Ddx18, Gm38248, Yod1, Il24, Ptprv, Arl8a, ENSMUSG00000103152, Glrx2, Rgs1, Gm7266, Gm15479, Arpc5, Gm29291, Gm28286, Gm16587, Ccdc181, Blzf1, ENSMUSG00000103383, ENSMUSG00000104194, Uhmk1, 4930500M09Rik,
Gm37030, Alyref2, Slamf6, Gm7804, ENSMUSG00000101746, ENSMUSG00000104520, Lin9, Nvl, Gm38332, Mtarc2, Gm37491, ENSMUSG00000099208, Ccdc28a, ENSMUSG00000096977, Perp, ENSMUSG00000097012, Epb41l2, Dse, Gm47485, Tspyl4, ENSMUSG00000112766, Mcm9, P4ha1, Supv3l1, 4930507D05Rik,
Hnrnph3, Pbld2, Nrbf2, Mrln, Gm48276, Slx9, Krtap12-21, ENSMUSG00000112842, Kiss1r, R3hdm4, Cbarp, Apc2, Abhd17a, Dohh, Celf5, Washc4, Gm38575, Dram1, 2310039L15Rik, Ube2n, Eea1, Mon2, ENSMUSG00000087163, Gm23241, Coq10a,
ENSMUSG00000088393, Drg1, Morc2a, Tug1, Gm11956, Nf2, Ccm2, Tbrg4, Cobl, Ugp2, Gm12043, B3gnt2, Prorsd1, ENSMUSG00000085165, Psme4, Gm12148, 9930111J21Rik1, Tbc1d9b, Rmnd5b, Jade2, Cdkl3, Skp1, Carinh, Csf2, Tnip1,
Anxa6, ENSMUSG00000087347, Wnt9a, Or2b11, Flcn, ENSMUSG00000087249, Tmem11, Tnfrsf13b, Pik3r5, Myh10, Pfas, Kdm6b, Fxr2, Tnfsfm13, Tnfsf12, Nlgn2, Tmem256, Prpf8, Tmigd1, Ift20, Tnfaip1, Lyrm9, ENSMUSG00000085941, AU040972, Tefm,
Slfn5, Usp32, Ppm1d, ENSMUSG00000095969, ENSMUSG00000098641, ENSMUSG00000104896, Msi2, Pctp, Mycbpap, Col1a1, Arhgap23, Pip4k2b, Mir8102, Rpl19, Csf3, Ezh1, Hdac5, Mir8101, Arhgap27, Plekhm1, Arf2, Kansl1, Myl4, Tlk2, Gm11722,
Wipi1, Prkar1a, Cd300lf, Rnf157, Sec14l1, Cant1, Gm11747, Mcrip1, P4hb, Narf, Qtgal, ENSMUSG00000077830, Wdr35, Rdh14, Odc1, Rrm2, Sh3yl1, Acp1, Gm25408, 5430401H09Rik, Immp2l, Strn3, ENSMUSG00000112412, ENSMUSG00000093300, Foxa1,
Gm22973, Mia2, Pole2, Gm47545, Atl1, Map4k5, Pygl, F730035M05Rik, Actr10, 2210039B01Rik, Mthfd1, Gm47525, Gphn, Actn1, Gm47681, Gm3791, Acot4, ENSMUSG00000113475, Acot6, ENSMUSG00000113776, Jdp2, Ift43, 4732487G21Rik, Dglucy, Trip11,
ENSMUSG00000093579, Gm25203, Wars1, Wdr25, Zfp839, Akt1, ENSMUSG00000113830, ENSMUSG00000088797, Sp8, Idi1, Gm48574, Larp4b, Psma2, Mrpl32, Mplkip, H2bc11, H2ac11, ENSMUSG00000105433, H3c7, H2bc7, H2ac7, H2bc6, ENSMUSG00000080741, H3c3, H3c1,
Slc17a4, Serpinb6b, 1110046J04Rik, Tubb2b, Eci2, Cage1, Tmem14c, Nedd9, Gfod1, Gm34084, Dtnbp1, Gm47460, Susd3, Gm32834, Mxd3, Grk6, Hnrnpk, Rmi1, Gm47418, Cdc14b, 1810034E14Rik, Gm47194, Zfp708, Zfp456, Gm28041,
Zfp429, Zfp729b, Exoc3, Zfp72, Edil3, Fam151b, Jmy, Arsb, Gm47210, Gcnt4, Naip1, ENSMUSG00000052293, Srek1, Sgtb, Rgs7bp, Gpbp1, Mir449c, Cdc20b, ENSMUSG00000088814, Ndufs4, Gng2, Prkcd, ENSMUSG00000115523, Gm49180, Gmfb,
Wdhd1, Socs4, Gm49150, Gm49004, Tmem260, Tep1, Gm26782, Ang, Rnase2a, Dad1, Emc9, Irf9, Gzmb, Zmym5, Mtmr6, Tnfrsf19, Ctsb, Kif13b, Ccdc25, Dock5, Gm49417, Cysltr2, ENSMUSG00000089733, Vwa8, Cln5,
Dnajc3, Rictor, Spef2, Golph3, 1810049J17Rik, Drosha, 6030458C11Rik, Otulin, Snord123, Rpl30, Rrm2b, ENSMUSG00000115249, Ubr5, Gm49312, ENSMUSG00000115009, Azin1, Slc25a32, Dcaf13, Dcstamp, Gm18092, Med30, Has2os, Gm24041, Rnf139, Gm49356,
Tg, Peg13, Trappc9, Lrrc24, Rpl8, ENSMUSG00000097085, Dnal4, Apobec3, Syngr1, Mief1, Ccdc134, Ttll1, Lncppara, Gm22818, Zbed4, Rabl2, Prickle1, ENSMUSG00000093529, ENSMUSG00000091050, Drc2, Wnt10b, Bcdin3d, Larp4, Bin2, Galnt6,
Espl1, Gm49479, Tarbp2, Pde1b, Crebbp, ENSMUSG00000084304, Vasn, Alg1, Nde1, Ube2v2, Smpd4, A930003A15Rik, ENSMUSG00000099233, Gm49598, Camk2n2, Psmd2, 2510009E07Rik, Liph, Gm49514, Acap2, Bdh1, Dlg1, Dynlt2b, Mylk, Parp14,
Gm49735, Cmss1, Vgll3, Gbe1, 4930478L05Rik, Ltn1, Map3k7cl, Ifnar1, ENSMUSG00000085337, Cbr3, Chaf1b, Dyrk1a, Brwd1, ENSMUSG00000117289, Mx2, ENSMUSG00000076038, Igf2r, Fam120b, Prdm9, Zfp51, Gm49691, Tbc1d24, Telo2, Rps10, ENSMUSG00000087387,
Gm49804, Tcp11, ENSMUSG00000087693, ENSMUSG00000117007, ENSMUSG00000117050, Mtch1, Tff1, Hsf2bp, Rrp1b, Gm26549, Zfp81, H2-DMa, H2-DMb1, Tap2, Gm20496, ENSMUSG00000092415, Zbtb12, Hspa1b, Ly6g6e, Bag6, Lst1, H2-Q6, Or5v1, Or5v1b, Mrpl14,
Tmem63b, Ppp2r5d, Trem3, Treml4, Nfya, Oard1, Plin4, Tnfsf14, Gm49938, ENSMUSG00000097154, Pkdcc, ENSMUSG00000117446, Dync2li1, Gm49969, Gm20939, Gm6225, Arhgap12, ENSMUSG00000092097, Gm50069, Mir6360, Rprd1a, Elp2, Slc25a46, ENSMUSG00000097413, Slc35a4,
Apbb3, Rnf14, Gm23205, Dtwd2, Gm16283, Phax, Aldh7a1, Isoc1, Arhgef37, Gm26972, Sec11c, Mppe1, Rpl17, Gm23301, Gm26202, Snord58b, Dym, Naa12, Txnl4a, Rpl21-ps8, 1810055G02Rik, Gm36608, Kmt5b, ENSMUSG00000082848, Ccs,
Ccdc87, Sipa1, Pola2, Ccdc88b, Gpr137, Bad, Fermt3, Stip1, Nxf1, Bscl2, Sdhaf2, Zp1, Gm47242, Psat1, Gm50310, Dock8, Pum3, A930007I19Rik, Ermp1, ENSMUSG00000114235, Fgfbp3, Exoc6, Cep55, ENSMUSG00000069554, Mir5114,
Borcs7, Taf5, Gsto2, Atrnl1, Gfra1, Meig1, Suv39h2, Gm13391, Commd3, Etl4, Yme1l1, Gm38383, Nrarp, Npdc1, Abca2, Snapc4, Gm13563, Sec16a, 0610009E02Rik, Ddx31, Gtf3c4, Exosc2, Ak1, Angptl2, Zbtb34,
Ggta1, Mmadhc, Gm13483, Galnt3, Gm28638, Nostrin, Klhl41, Ssb, Cstpp1, Chrm4, Fjx1, ENSMUSG00000065683, ENSMUSG00000076233, Lmo2, Slc12a6, Spred1, Eif2ak4, Gm28042, Jmjd7, B2m, Slc27a2, Nphp1, Gm14029, Il1b, ENSMUSG00000081888,
Stk35, Ubox5, Fastkd5, Mavs, Pank2, AU019990, ENSMUSG00000081243, Snx5, Mgme1, Cd93, Gm14120, Cstdc2, Trib3, 6820408C15Rik, Zcchc3, E2f1, Itch, Dynlrb1, Ergic3, Ctnnbl1, Mafb, Gm16751, Pcif1, Mmp9, Sulf2,
Gm11475, Cass4, Rtf2, LOC118568483, Zbp1, ENSMUSG00000082641, Zc2hc1a, Ythdf3, ENSMUSG00000082766, Mannr, Gpr160, Actl6a, Bltp1, Spry1, Elf2, Maml3, ENSMUSG00000102510, Cog6, Gm43472, Proser1, Gm36985, Mir15b, Mir16-2, B3galnt1, Gm16000,
Rusc1, Krtcap2, Gm24608, Mir7669, ENSMUSG00000105819, ENSMUSG00000104135, Gm22301, Ciart, Gm43554, Gm42941, Atp1a1, Slc16a1, ENSMUSG00000093054, Gm4610, Gm22322, Gm42567, Stpg2, Gtf2b, 9530052C20Rik, Spata1, Gng5, Adgrl2, Gm43573, Depdc1a, Pdp1,
1700123M08Rik, Gm11823, Manea, Map3k7, Ube2r2, Sigmar1, Ccl27a, Vcp, Glipr2, Clta, Aldh1b1, Smc2, Smc2os, n-R5s185, Orm1, Atp6v1g1, ENSMUSG00000088367, Mir491, ENSMUSG00000085710, Tm2d1, ENSMUSG00000088548, Gm25124, Dynlt5, Atp6v0b, Tmem125,
Gm37817, Inpp5b, Oscp1, Txlna, Khdrbs1, ENSMUSG00000070717, Ppp1r8, Fgr, Zpld2, Cnksr1, Stmn1, ENSMUSG00000092812, Mir700, Nipal3, Zbtb40, Ctrc, Tnfrsf8, Plod1, Slc25a33, Errfi1, 1700045H11Rik, Zbtb48, Atad3a, Atad3aos, Acap3,
Pusl1, Ube2j2, AW011738, ENSMUSG00000106658, ENSMUSG00000085352, Gm29254, Rsbn1l, Gm43215, Tmub1, ENSMUSG00000105858, Slc4a1ap, Supt7l, Ppp1cb, Nicol1, Mir7036b, Mrfap1, Wdr1, Gm43183, C130083M11Rik, Klf3, ENSMUSG00000106205, ENSMUSG00000097640, Gm26725, Gm43790, Gm43794,
Slc30a9, Yipf7, Fryl, Ppat, Paics, ENSMUSG00000106783, Gm34648, Art3, Prkg2, Coq2, Slc10a6, Dipk1a, Ccdc18, A430073D23Rik, Zfp932, ENSMUSG00000097863, Ep400, Gm15559, ENSMUSG00000104576, Sart3, Iscu, Tchp, 2210016L21Rik, Rnf10, Pxn,
Drc10, Tpcn1, Acad10, Brap, ENSMUSG00000104872, Mir8115, A930024E05Rik, Clip1, Gm43797, Pitpnm2, Mphosph9, Mtrfr, Kmt5a, Mrps17, Sumf2, Ndufa12-ps, Tmem120a, Orai2, Fis1, Vgf, Serpine1, Gm36266, Spacdr, Cnpy4, Taf6,
A430033K04Rik, Gm43703, Actb, Cyth3, Arpc1a, Gtf3a, Lnx2, Polr1d, 8430423G03Rik, Gm43332, N4bp2l1, Rfc3, Rpa3, Umad1, Gm45062, Tmem168, Impdh1, Flnc, Nrf1, ENSMUSG00000087846, Ptn, Creb3l2, Dennd11, Casp2, Gars1,
Vopp1, A430010J10Rik, Il12rb2, Gm44172, Polr1a, Ptcd3, Dguok, Tex261, ENSMUSG00000072950, Alms1, Add2, Zxdc, Slc6a6, Kbtbd8, ENSMUSG00000085413, Rybp, Gm44107, Mtmr14, Mkrn2, Ift122, Zfand4, Marchf8, Gm44957, Phc1, Gm16557,
Clec4d, C1s1, Lpar5, Iffo1, ENSMUSG00000101191, Klrk1, Klra5, Spx, ENSMUSG00000107839, Gm43909, Ppfibp1, Klhl42, Gm20553, Gm44151, Pira2-ps1, Rdh13, Gm15873, Tomm40, Irgc, Erf, Gm44641, Dyrk1b, Zfp27, Mir7668, Haus5,
Gm21982, Gm10640, Shank1, Pold1, Rras, Ftl1, ENSMUSG00000110350, ENSMUSG00000110357, Nomo1, Gm45737, Tmem86a, Gm45474, ENSMUSG00000088722, Nipa2, ENSMUSG00000087178, Lysmd4, 1700112J16Rik, Gm44668, Ticrr, Pex11a, Wdr93, Arpin, Iqgap1, Tmem135, Tmem126a,
Gm44907, Gm22226, Ints4, Myo7a, Capn5, Xrra1, Spcs2, Relt, Rrm1, Or52k2, Or52f1-ps1, Trim12c, Trim30d, ENSMUSG00000086414, Tmem9b, 4930431P19Rik, Wee1, B430319F04Rik, Gm45155, Knop1, Iqck, Gdpd3, Zfp747l1, Fbxl19, Pycard,
Gm45205, Plekha1, Chst15, ENSMUSG00000109137, 5830432E09Rik, Adam8, Zfp941, Ifitm3, Eps8l2, Syt8, ENSMUSG00000099240, Cars1, ENSMUSG00000086828, Gm44776, Zfp958, ENSMUSG00000108941, ENSMUSG00000084783, Cars2, Nek3, Slc25a15, 1810012K16Rik, ENSMUSG00000110148, Ppp2cb, Gm9951, Lonrf1,
ENSMUSG00000081316, Msr1, B430010I23Rik, Cenpu, 2500002B13Rik, Cbr4, Ints10, Pbx4, Sugp1, Mau2, Mast3, Ushbp1, Smad1, Gm26887, Junb, Man2b1, Chd9, Bbs2, Mt1, Ccl22, Slc38a7, Psmd7, Zfp821, St3gal2, Mon1b,
4933408N05Rik, Maf, Gm15684, Fbxo31, Map1lc3b, Klhdc4, ENSMUSG00000077421, Mvd, ENSMUSG00000093124, Drc4, Gm45746, Casp12, Phxr4, Gm47079, Tyk2, Carm1, Dock6, Matcap2, Gm39317, Gm27163, ENSMUSG00000110981, Rps25, Trappc4, Cep164, Gm24646,
Nxpe4, Tex12, Dlat, Cryab, Hspb2, Rcn2, Snupn, ENSMUSG00000074284, Sin3a, Pkm, Myo9a, Senp8, Gm49334, ENSMUSG00000111147, ENSMUSG00000074256, Glce, Mir5133, 2300009A05Rik, Spg21, Ppib, Herc1, Rps27l, Gm22145, Bnip2, Sltm,
Adam10, ENSMUSG00000096160, Gm37663, Gm27186, Cilk1, Mto1, Gm17324, Tent5a, Nt5e, Zfp949, Gm47410, Gm16262, Gm37805, ENSMUSG00000111258, Slc35g2, Cep63, Anapc13, Amotl2, Dnajc13, Twf2, Nprl2, Cyb561d2, Klhdc8b, Wdr6, Clasp2,
Bcl2a1c, Golga4, Plcd1, Ccr3, Was, Med14, Gm14634, Gm14636, Steep1, Upf3b, Eola1, Gdi1, Gm14742, Klhl15, Mir223, Rtl5, Chmp1b2, Tent5d, Mir361, Timm8a1, Rnf128, Acot9, Vegfd, Hccs, Uty,
Gm29520, Snhg6, Ncoa2, Gm38319, Eloc, D030040B21Rik, Pi15, Ptpn18, Arid5a, Gm37909, Vwa3b, Map4k4, Gm37347, ENSMUSG00000102676, Slc67a2, 9330175M20Rik, Inpp1, ENSMUSG00000103822, Rpe, Acadl, Gm28497, Atic, Apol7d, Scg2, Trip12,
Fbxo36, Nucleolin, ENSMUSG00000073627, Ngef, Inpp5d, Gm15371, Trpm8, Kdsr, Gm29454, Steap3, Gpr39, Gm29427, Gm28857, Mapkapk2, Dstyk, Shisa4, Gm28277, Ptprc, ENSMUSG00000102822, Shcbp1l, Rgsl1, Xpr1, Sec16b, Gm37115, Gm37052,
Gorab, Scyl3, Selp, Slc19a2, ENSMUSG00000103983, Kmo, Zbtb18, Gm26801, Desi2, Psen2, Gm36961, 1700047M11Rik, Disp1, 1700112H15Rik, Bpnt1, Rps6kc1, Mir29c, Mthfd1l, Akap12, Gm24726, Stxbp5, Gm48843, ENSMUSG00000110938, Gm48189, Gm33728,
ENSMUSG00000097739, Arg1, ENSMUSG00000112758, L3mbtl3, Rnf146, Gm48486, Slc16a10, Mtres1, Gm47017, ENSMUSG00000112212, ENSMUSG00000112332, Hsf2, 4930467K11Rik, Anapc16, Ascc1, Unc5b, Gm36750, Aifm2, Srgn, Rhobtb1, A930033H14Rik, Cdk1, Ank3, Bicc1, Prmt2,
Col18a1, Cfap410, Abca7, Klf16, Csnk1g2, Dot1l, Fbxo7, ENSMUSG00000097692, Gas2l3, Mir1931, Ccdc38, Ndufa12, Socs2, ENSMUSG00000090665, Gm35722, Gm15666, Otogl, Tspan8, Cnot2, Gm31593, Nup107, ENSMUSG00000112458, Gm48878, Mir6412, Mbd6,
ENSMUSG00000092593, Shmt2, Naca, Spryd4, Timeless, Stat2, Gm23182, Cdk2, Dnajc14, Patz1, Limk2, Selenom, Gas2l1, ENSMUSG00000084280, ENSMUSG00000092626, Cct4, ENSMUSG00000088010, Usp34, Pnpt1, Ppp4r3b, ENSMUSG00000086725, Gm12111, Kcnip1, Nudcd2, Hmmr,
Ebf1, Gm37695, Trim41, Zfp62, Gfpt2, Grap, Fbxw10, Tmem220, Slc25a35, Shbg, Gm12309, Clec10a, Pfn1, Zfp3, Spns3, Pafah1b1, Mettl16, Pitpna, Vps53, Cpd, Gm10392, Gm17235, ENSMUSG00000086474, Slfn1, Ccl9,
Znhit3, ENSMUSG00000099291, ENSMUSG00000104856, Mmd, Lrrc59, ENSMUSG00000087117, Osbpl7, Gm11574, Cisd3, Ghdc, ENSMUSG00000065251, Arl4d, Dhx8, 4930417O22Rik, Hrob, Mettl2, Map3k3, Vcf1, Rpl38, Dnai2, Cd300a, Slc38a12, Gm11745, Syngr2, Gm20708,
ENSMUSG00000088119, Rab10, Itsn2, Gm3625, Hs1bp3, Nbas, Trib2, ENSMUSG00000097580, Gm18114, Kidins220, ENSMUSG00000113774, ENSMUSG00000112171, Gm24922, Hdac9, Etv1, Arl4aos, Scin, ENSMUSG00000064489, Gm47552, Mbip, Fbxo33, Prpf39, Lrr1, Arf6, ENSMUSG00000052673,
Tmx1, Gm48226, Arg2, ENSMUSG00000097729, S2bpcox16, Synj2bp, Gm17191, ENSMUSG00000091947, ENSMUSG00000064714, Gm47447, Dlst, ENSMUSG00000113940, Gm47863, Batf, Gpatch2l, Dio2, Gm26512, Tshr, Foxn3, Nrde2, Gm10432, Atxn3, Dync1h1, Gm35558, Ankrd9,
Cdc42bpb, Gm15996, Btbd6, ENSMUSG00000104422, Ighv8-6, ENSMUSG00000106599, ENSMUSG00000094075, ENSMUSG00000096150, Net1, Akr1c20, Gli3, Vps41, Epdr1, Sfrp4, Prss16, Btn2a2, H2bc9, ENSMUSG00000104771, ENSMUSG00000105924, H1f2, Cmah, ENSMUSG00000084788, Ripor2, ENSMUSG00000113216, Gm6093,
Gm47916, Nqo2, Gm17083, Gm47150, Nrn1, ENSMUSG00000100932, Edn1, Fam8a1, ENSMUSG00000089131, Tpmt, Kdm1b, Fbxw17, Gm26651, Nfil3, 4833439L19Rik, Unc5a, Uimc1, Nsd1, Golm1, ENSMUSG00000113459, Gm47250, Zfp369, Rslcan18, Zfp65, Fastkd3,
Mtrr, Tent4a, ENSMUSG00000113909, Ndufs6, Slf1, 2210408I21Rik, Atg10, Zbed3, Gm48730, Gm48138, Ankra2, Utp15, ENSMUSG00000092116, Gm37830, Nln, Rnf180, Ercc8, Ndufaf2, Itga1, Gm49395, Atxn7, Gm48860, Slc4a7, Ngly1, Ube2e2,
Ppp3cb, 1810062O18Rik, ENSMUSG00000093034, Capn7, Gm17940, ENSMUSG00000082475, Samd4, ENSMUSG00000115100, ENSMUSG00000114977, Gm49156, Gm49038, Rnase4, Mettl3, ENSMUSG00000115270, Haus4, Cmtm5, Gm23596, Tm9sf1, Gm49747, Dhrs1, Nop9, Ripk3, Cpap, ENSMUSG00000101797, Trim13,
ENSMUSG00000099039, ENSMUSG00000098365, Ppp3cc, Gm41206, Rb1, Rubcnl, 4930431P22Rik, Naa16, Mtrf1, Klf5, Acod1, Ednrb, Gpr180, ENSMUSG00000115408, Selenop, Gm49095, Osmr, ENSMUSG00000088803, Cdh10, Myo10, ENSMUSG00000115554, Ank, Otulinl, ENSMUSG00000115161, Trio,
4930592A05Rik, Tspyl5, ENSMUSG00000115685, Rida, Pop1, Fbxo43, Gm9501, Gm26766, Ncald, Eif3e, Eif3h, Gm49211, Adcy8, Gm28069, Gfus, Mroh1, Gm26329, Tst, Mpst, Lgals2, Cby1, Fam227a, ENSMUSG00000088219, Gm23220, Tob2,
Rrp7a, ENSMUSG00000116338, Pacsin2, ENSMUSG00000115925, Cdpf1, Brd1, Creld2, Alg12, Alg10, Mir7648, Lrrk2, Spmip11, Arf3, Tuba1b, ENSMUSG00000090500, ENSMUSG00000100084, Slc11a2, Smagp, Pfdn5, ENSMUSG00000052414, Atp5mc2, Mir688, Zfp385a, Pmm2, Tmem186,
Carhsp1, Gm49960, Snn, Mrtfb, Gm18335, Prodh, Zdhhc8, Dgcr8, Comt, Txnrd2, Gm4521, Gm49757, Gm49756, Tm4sf19, Fyttd1, Rubcn, Dtx3l, Gm49662, Polq, Abhd10, ENSMUSG00000087066, Gm22422, ENSMUSG00000116999, Gm20942, Zfp654,
Mrpl39, ENSMUSG00000055972, Gm49708, Gm49709, Mir6367, Gart, Son, Morc3, Gm49617, Ttc3, 4930452A19Rik, Wtap, Sod2, Gm6712, Zfp760, Zfp40, Zfp213, Pkd1, Zfp598, Eme2, Tsr3, Gnptg, Mir3082, Stub1, Mrpl28,
Itpr3, Gm49773, Gm50238, Def6, ENSMUSG00000002250, Ppil1, Gm50068, Gm50244, Glo1, Sik1, Wiz, Cyp4f13, Zfp952, Hnrnpm, Marchf2, Slc39a7, Rxrb, Agpat1, Ppt2, Cfb, Lsm2, ENSMUSG00000073415, Aif1, ENSMUSG00000092556, Runx2,
Rsph9, Cul9, Rpl7l1, AI661453, Cimip3, Hdgfl2, Dpp9, Fem1a, Micos13, Gpr108, Gm46575, Arhgap28, E330032C10Rik, Spast, Rasgrp3, Fam98a, Eml4, Gm19696, Zfp36l2, Gm4832, Mettl4, 2700099C18Rik, ENSMUSG00000117582, Gm7400, ENSMUSG00000063087,
Gm34804, Gm29992, Gm50097, ENSMUSG00000086287, Lrrtm2, Matr3, Slc23a1, Prob1, ENSMUSG00000103081, Gm29994, Spry4, ENSMUSG00000118257, Nr3c1, ENSMUSG00000117902, Ap3s1, Atg12, Prrc1, Gm50352, Gm50368, ENSMUSG00000118101, Ctif, ENSMUSG00000118004, Gm50292, Gm10524, Rttn,
Mir6359, Cpt1a, ENSMUSG00000117739, Gm50327, A930001C03Rik, Pcx, Lrfn4, Actn3, Zdhhc24, Syvn1, Gm50346, Vps37c, Gm28935, Ms4a6c, Or5a21, Gm50348, Ric1, Gm29946, Ifit3, Rpp30, Aldh18a1, Rrp12, Hoga1, R3hcc1l, 4933403J19Rik,
Lbx1, Gm24610, Stn1, Zdhhc6, Vti1a, ENSMUSG00000110210, Eif3a, Sec61a2, ENSMUSG00000085818, Echdc3, Gm13293, Pter, Spag6, Pdss1, ENSMUSG00000069136, Acbd5, Dpp7, Fcna, Agpat2, Cacfd1, Slc2a6, Odf2, Stxbp1, ENSMUSG00000085397, Mapkap1,
Glt6d2, Gm35202, Gm13446, Ttll11, Gm27197, Nr6a1, Arpc5l, Rbm43, Nmi, Ccdc148, Pla2r1, Tlk1, Agps, Gm13943, 4930440I19Rik, Gm22606, Cerkl, Btbd18, Ube2l6, Timm10, Ptprj, Fnbp4, Pacsin3, Mir6999, Api5,
Fbxo3, 4931422A03Rik, Prrg4, Eif3m, Elp4, Immp1l, ENSMUSG00000096764, ENSMUSG00000099470, Rpap1, Mga, Ell3, Coxfa4l3, Slc30a4, Secisbp2l, Usp8, Bcl2l11, Chchd5, Sirpa, Plcb1, Rrbp1, Zfp120, 3300002I08Rik, Csnk2a1, Defb26, Ttll9,
Pdrg1, Chmp4b, Ggt7, Norad, Gm14254, Snx21, Cd40, Prex1, Znfx1, Zfas1, Gm25878, ENSMUSG00000098430, Lsm14b, Ogfr, Slc17a9, Ythdf1, Usp13, Atp11b, Dcun1d1, Exosc9, Gm12532, Bbs12, Gm42922, ENSMUSG00000105297, Gm37199,
Mgst2, Gm2447, Gm42842, Gm24382, Schip1, Ift80, Smc4, Trim59, Kpna4, Plrg1, Arhgef2, Trim46, Cks1b, Hax1, Gm19710, Ilf2, Mtmr11, H3c15, H2ac19, ENSMUSG00000106587, ENSMUSG00000093507, Fmo5, Phgdh, Zfp697, Slc22a15,
Dclre1b, Ap4b1, Gm43064, Lrig2, Rhoc, Gm43329, Gm53046, Eps8l3, Gnai3, Atxn7l2, Psrc1, Gm12522, ENSMUSG00000088185, Lrrc39, Mettl14, Gm42970, Tspan5, Sh3glb1, Gm25627, Ak5, Plag1, Chchd7, Rab2a, Ndufaf6, ENSMUSG00000083872,
Bach2os, 4930509K18Rik, Pigo, Grhpr, Cavin4, ENSMUSG00000086267, Bspry, Adamtsl1, ENSMUSG00000081784, Cyp2j6, Cachd1, Sgip1, Gm12709, Pars2, Lrrc41, Uqcrh, ENSMUSG00000028700, Mutyh, Toe1, Urod, Foxj3, Frg2f1, Gm12926, Zfp362, Gm12967,
ENSMUSG00000099322, Fabp3, ENSMUSG00000073752, Ptpru, Atp5if1, Slc9a1, Mir5122, Nr0b2, Man1c1, Gm12982, ENSMUSG00000085002, Lypla2, Id3, Luzp1, Kif17, Gm13031, Cplane2, Zbtb17, ENSMUSG00000048406, Zfp933, Pik3cd, ENSMUSG00000082140, Icmt, Pank4, Faap20,
Gnb1, Tmem278, ENSMUSG00000105800, Cd36, Ptpn12, Abcf2, Tyms, Cenpa, Mapre3, Emilin1, Zfp513, Depdc5, Tmem129, Tacc3, Gm43181, Cd38, Ldb2, Lcorl, Dthd1, Gm42564, Tlr1, Rfc1, Ube2k, Nsun7, Gm42466
